Organism: Homo sapiens
Source: ChEA3 tissue library, ovary
Content: genes co-expressed with the factor in samples of this tissue

Co-expressed genes (300):
EXOC1, HIPK3, SLC25A46, EFR3A, FEM1B, ZNF148, PPM1A, FBXL4, PIK3CA, XPO1, ZNF680, PCMTD2, ANKRD28, SLC35A5, PCMTD1, APPL1, DPY19L4, WDR48, STAG2, PPP4R3B, RBM27, PUM2, ZYG11B, CAPN7, SLC30A6,
PPP4R2, ZHX1, FCHO2, PCGF5, GOLM2, VCPIP1, GABPA, ZMYM2, SP3, FBXL3, ZMYM4, GTF2A1, OXR1, ADD3, DCTN4, SOCS5, AGL, ANKIB1, ZNF800, ALG10B, ZBTB44, REST, TBC1D15, NR3C1, ZNF322,
SPAST, CTDSPL2, ZNF146, PBRM1, AFTPH, EPC1, MAN1A2, ATF7IP, FHIP2A, TMEM87B, POT1, MOB1A, TMEM106B, RICTOR, PRKCI, ZNF518A, MORC3, ATM, ZMYM1, ZNF572, TOMM70, SLC25A36, DTX3L, CTNNB1, YTHDF3,
CMTM6, ZBTB41, ZNF252P, PLXDC2, HSD17B12, SERP1, TIA1, ARHGAP12, DHX36, ZNF644, HNRNPLL, CREBRF, TSLIG2, CCNG2, SCAMP1, PJA2, RYK, EPM2AIP1, SAMD9, ZNF525, ARL5A, UBE3A, LMBR1, ZNF451, SGMS1,
NEK7, PURB, RALGAPB, SF3B1, CGGBP1, ADNP, NUDT12, MAT2B, ZBTB1, RBM12B, NHLRC2, RNF139, STEAP2, ZNF33A, NCKAP1, SACK1A, ZBTB33, ZZZ3, CREB1, ATP2B1, PHIP, KLHL24, CRNKL1, TBL1XR1, NAA50,
ATL2, SEPSECS, BIRC6, TCF12, CD47, B3GNT2, PDS5A, OR2C3, ATOSA, ZFR, CUL5, PAWR, ZBTB10, ZNF770, RASA2, AFF4, ZNF564, ICE1, PHC3, CLOCK, ZNF721, ZBTB11, ITCH, ZNF700, SUDS3,
EPC2, ZNF736, XIAP, PHF20L1, CFAP97, PWWP2A, ZNF664, PANK3, WDR5B, MARCHF7, C5orf24, GTF2I, KRIT1, SLC35A3, ETAA1, FPGT, TMED7, CAPRIN1, SCAF11, MFN1, STRN, CAND1, ATP6V1A, ZNF626, SPTY2D1,
SPG11, ZNF543, OSBPL8, SOS2, RNF103, ARHGAP5, TNKS, ATP11B, PPIP5K2, PIK3R4, ARB2A, DMXL1, LMBRD2, ZNF623, USP15, PNRC1, DDX6, PIK3C2A, OPA1, LRPPRC, THAP12, EXOC4, MOB1B, FBXL5, DCUN1D1,
MTPN, BBS10, GPBP1L1, SLC30A9, SCAI, TRAPPC11, FRS2, ZBED5, PPP3R1, AHR, PKN2, EIF2AK2, LIN54, RAB3GAP2, GALNT3, PREPL, UHMK1, TXNDC16, ZBTB6, ZNF518B, TFAM, RIF1, BMPR2, ZNF181, STAG1,
ZFYVE9, PPP4R3A, GOLGA5, OMA1, MTX3, SKIC3, CCDC6, RAB22A, WASL, FKTN, PTPRG, ZNF627, PLCG2, DENND1B, FAM8A1, MSL2, LY75, MANEA, PTPN4, EDEM3, FAM20B, KLF3, LTN1, SNX4, ARFGEF1,
IMPACT, HCFC2, ELF2, DIPK2A, DCAF10, UFL1, TRMT1L, ZNF681, TC2N, SECISBP2L, GTPBP10, MON2, EFCAB14, MAP4K3, FNTA, HMGN4, ZNF304, UBR2, PDIK1L, PGAP1, FNIP1, ZNF254, DCLRE1A, TRIP12, ZNF260,
HACD2, KANSL1L, SCYL2, RAB11FIP2, PTPRK, ZNRF2, TMED10, MKLN1, ATG2B, DENND11, SPRED1, CARF, MBNL1, CD2AP, GMFB, PEX1, TMEM181, ZDHHC20, N4BP2, MAP3K2, AZIN1, UBE2Q2, HBP1, ZNF253, MSH3

Transcription factor: NR1D2 (nuclear receptor subfamily 1 group D member 2)
